# antigen processing and presentation

Organism: Homo sapiens
Source: miEAA, miRPathDB GO Biological process mature

microRNAs (2):
hsa-miR-148a-3p, hsa-miR-503-5p
